Organism: Homo sapiens
Source: miEAA, GO Annotations indirect mature

microRNAs (6):
hsa-miR-10a-5p, hsa-let-7a-5p, hsa-miR-939-5p, hsa-miR-24-3p, hsa-miR-484, hsa-let-7e-5p

microRNA set: cyclic purine nucleotide metabolic process (GO:0052652)
